Compound: FR 180204
Species: Homo sapiens
Database: Probes & Drugs

Targets (4):
- IGF1R (insulin like growth factor 1 receptor): biochemical pActivity 4.49
- MAPK3 (mitogen-activated protein kinase 3): inhibitor; biochemical pActivity 6.39
- MAPK14 (mitogen-activated protein kinase 14): biochemical pActivity 6.51
- MAPK1 (mitogen-activated protein kinase 1): inhibitor; biochemical pActivity 6.85
